microRNA set: Hypertension-induced heart failure
Species: Rattus norvegicus
Database: miEAA, MNDR precursor

microRNAs (5):
- rno-mir-106b
- rno-mir-16
- rno-mir-20b
- rno-mir-223
- rno-mir-93
